# nonfunctional rRNA decay

Organism: Mus musculus
Source: Gene Ontology annotations
Aspect: biological process
Evidence codes: IEA electronic annotation; ISO sequence orthology; ISS sequence or structural similarity

An rRNA catabolic process that results in the targeted detection and degradation of aberrant rRNAs contained within translationally defective ribosomes, thereby acting as a quality-control system.

Genes annotated directly (2):
- Riok3 (RIO kinase 3): involved in, ISS; IEA; ISO
- Rnf10 (ring finger protein 10): involved in, ISS; ISO

Identifier: GO:0070651
Parent terms: is a rRNA catabolic process
